PMC6975221 F5
Homo sapiens, Enrichr library PFOCR Pathways 2023

Study: PMC6975221
Set type: genes read from a pathway figure of a published paper
Resource: https://pfocr.wikipathways.org/

Genes (13):
BAD, CASQ2, HRC, MDM2, MTOR, MYB, MYC, PTEN, RHEB, RXRA, RYR2, TNC, TRDN
